Organism: Mus musculus
Source: Mouse Genome Informatics, Mammalian Phenotype annotations of single-gene genotypes

Genes whose perturbation gives this phenotype (4):
- Foxc1 (forkhead box C1): Foxc1<ch>/Foxc1<ch>
- Gli3 (GLI-Kruppel family member GLI3): Gli3<tm1Urt>/Gli3<tm1Urt> PMID:23644062
- Memo1 (mediator of cell motility 1): Memo1<m1Will>/Memo1<m1Will> PMID:26746790
- Sp7 (Sp7 transcription factor 7): Sp7<tm1.1Rnis>/Sp7<tm1.1Rnis> PMID:22869368

Further genes annotated to more specific terms (3):
- Fgfr3 (fibroblast growth factor receptor 3)
- Mef2c (myocyte enhancer factor 2C)
- Nsd2 (nuclear receptor binding SET domain protein 2)

Phenotype: failure of endochondral bone ossification
failure to initiate or a block in the process of the formation of bone by the replacement of cartilage tissue with mineralized bone
Identifier: MP:0008275
Parent terms: is a abnormal endochondral bone ossification; is a failure of bone ossification
Child terms with annotated genes: failure of sternum ossification (4)
